GPRIN3 (Homo sapiens): relations recorded in curated interaction databases

GPRIN3 interacts with ACE2 (BioGRID) [PMID 34709727]; AGR2 (BioGRID) [PMID 30575818]; ARF6 (BioGRID) [PMID 34079125]; ARL13B (BioGRID) [PMID 35844135]; BSG (BioGRID) [PMID 34709727]; C11orf52 (BioGRID) [PMID 34079125]; CAV1 (BioGRID) [PMID 34079125]; CCDC6 (BioGRID) [PMID 32062451]; CTDSPL (IntAct/BioGRID) [PMID 27880917]; CXADR (BioGRID) [PMID 34079125]; DIRAS3 (BioGRID) [PMID 34079125]; EGFR (IntAct/BioGRID) [PMID 35384245]; EPHB2 (IntAct/BioGRID) [PMID 35384245]; FGFR1 (IntAct/BioGRID) [PMID 35384245]; FGFR2 (IntAct/BioGRID) [PMID 35384245]; FGFR4 (IntAct/BioGRID) [PMID 35384245]; FLOT1 (BioGRID) [PMID 34079125]; GJA1 (BioGRID) [PMID 34079125]; GJD3 (BioGRID) [PMID 34079125]; IGF1R (IntAct/BioGRID) [PMID 35384245]; KCNJ2 (IntAct) [PMID 32541000]; KRAS (BioGRID) [PMID 34079125]; LAMP1 (BioGRID) [PMID 34079125]; LAMP2 (BioGRID) [PMID 34079125]; LAMP3 (BioGRID) [PMID 34079125].
GPRIN3 interacts with LAMTOR1 (BioGRID) [PMID 34079125]; LCK (BioGRID) [PMID 34079125]; LYN (BioGRID) [PMID 34079125]; MARCKS (BioGRID) [PMID 34079125]; MIB1 (BioGRID) [PMID 31462741]; NLN (BioGRID) [PMID 33961781]; NRP1 (BioGRID) [PMID 34709727]; NTRK2 (IntAct/BioGRID) [PMID 35384245]; OCLN (BioGRID) [PMID 34079125]; PANX1 (BioGRID) [PMID 34079125]; PCM1 (BioGRID) [PMID 32062451]; PRKN (BioGRID) [PMID 35256949]; PTPRA (IntAct/BioGRID) [PMID 27880917, 32062451]; RAB2A (BioGRID) [PMID 34079125]; RAB35 (BioGRID) [PMID 34079125]; RET (BioGRID) [PMID 32062451]; RHOB (BioGRID) [PMID 34079125]; RHOQ (BioGRID) [PMID 31871319]; TRIM25 (BioGRID) [PMID 29117863].